microRNA set: pancreatic ductal adenocarcinoma
Species: Mus musculus
Database: miEAA, MNDR mature

microRNAs (11):
mmu-let-7b-5p mmu-miR-155-5p mmu-miR-200a-3p mmu-miR-200a-5p mmu-miR-200b-3p mmu-miR-200b-5p mmu-miR-200c-3p mmu-miR-200c-5p mmu-miR-205-5p mmu-miR-21a-5p mmu-miR-301a-3p
